Transcription factor: DRGX (dorsal root ganglia homeobox)
Species: Homo sapiens
Database: ChEA3 tissue library, muscle
Content: genes co-expressed with the factor in samples of this tissue

Co-expressed genes (300):
PRDM12, MAGEB1, NTN5, IGLJ2, CYP27B1, DMRTA2, TRAJ49, ZNF861P, BPIFB4, BPIFB3, CCDC154, MAGEC1, TRBV20-1, RP11-342M3.2, MROH3P, RP4-668E10.2, VENTXP5, SOHLH1, TLX3, RP11-692C24.3, HTR3E, RP11-320N7.1, LRRC10B, RP11-655G22.2, CDK4,
C1orf94, LA16C-349E11.1, CTDSP2, SHMT2, OS9, FGFR4, SPOCK3, DCX, CELA2B, METTL1, TRAJ35, SKP2, GLI1, PADI3, TSPAN31, UCN3, HHIPL2, ALK, NPIPB1P, RP11-715L17.1, MARS1, RP11-2G1.2, OPRD1, TOP3A, ZBTB39,
CMTM2, PVALEF, KCNC1, TPRX1P1, CXorf65, RP11-546B8.6, MARCHF9, ZIM2, JAKMIP2, SLC26A10P, NDST4, LACTBL1, OLIG2, RP11-551L14.7, B4GALNT1, GS1-590J6.2, KRT80, VASH2, TFAP2E, PIPOX, SPATA31C2, MYOD1, ASH2LP1, PEG3, SOX8,
IGFBPL1, CTD-2343P13.1, FCRLA, OTUD3, FUT2BP, CTC-278L1.1, DDX27, POU4F1, GBX2, CENPO, PIP4K2C, AKAP8P1, TRAJ32, SAPCD2, RPP40P2, MPRIP, NBPF4, DTX3, TP73, MARK2P9, ZDHHC22, DBH, RP11-267C16.2, KIF18B, SYT8,
SNX18P7, FOXD4L1, EEF1AKMT3, GID8, CAMK2N2, AC005077.7, ARHGEF25, RRM2, EFHD2, WDR5, TSFM, GEN1, LMTK1, C6orf15, NELFCD, FBXO41, RP11-262H14.5, RP11-22B23.2, SRP68P2, RIPPLY1, CTA-246H3.11, UHRF1, CBX2, MAPK15, AP000889.1,
EYA2, ZBED4, BRINP1, CTD-2318O12.1, PITPNM3, PROP1, KRT18P27, RP11-564D11.3, MKI67, GNG13, NXPH4, RP11-571M6.15, WDR75, TBCD, CSRNP2, SPATS2L, E2F1, SKA3, TSPY5P, RP11-21I4.3, QSOX2, CIP2A, ARRB1, RP11-168P6.2, RP11-261B23.2,
RP1-85D24.3, CH507-42P11.2, GP6, TMSB15A, MEST, MBD6, MFSD2A, RAI1, PURB, CENPF, FOXO3B, GPR153, E2F2, CARD9, RP1-224A6.8, TSHZ3, EIF4A3, ZNF887P, NUP93, NCKAP5L, GTSE1, HEYL, RP11-365D9.1, VAX2, FANCB,
UBE2C, CHST8, MTND2P15, IGKV1OR2-108, KREMEN2, NCAPD2, OVOL3, TMEM151B, KRT18P24, SLC25A24P1, NCBP1, INCENP, ASS1, HJURP, ADGRA1, TRAJ36, NBPF6, SLC25A24P2, AGAP2, PRKX, CENPA, BNIP3P24, NECTIN1, AURKA, TRAJ48,
ZNF878, NES, BNIP3P17, PTGER4P2, SEMA6B, KIF5B, SRP68P3, PPP1R14B, SEZ6, CDH15, PBX4, ARMCX5, CIMIP2C, FN3KRP, NKX2-4, OTX1, PSRC1, MEGF10, SRSF2, NUP188, KIAA1549, CUZD1, FOLR1, TRAJ6, PIMREG,
TOX3, SPAG5, BCAS1, CORO7, TRAJ13, KRABD5P1, SPDYE20P, INHBC, CLSPN, SHF, PGAM5P1, STMN1, CARD10, MYMK, SRSF6, NUP85, ELAVL2, TRIM62, KIFC1, NGFR, RP11-640I15.2, FOXM1, MYCBP, GPC2, MYCN,
SEMA4C, ZNF668, CEP78, PGBD5, ELOVL3, EIF4G2, PAX2, NOLC1, AQP3, CSE1L, DLX1, HS6ST2, PKP1, JPT1, ADORA1, LFNG, USP41P, ZNF29P, SNRNP200, TACC3, CLIC4, SACK1D, ZNF286A, EZH2, LUZP2,
PLCG1, JAM3, SYTL2, KIF23, TUBB, NUCLEOLIN, LDLRAD3, GPR62, ZC3HAV1L, RAB15, PPRC1, BICD2, DTX4, LRP5L, TRAF4, CPA2, AP006288.1, OR10R1P, NSD2, TEX14, C21orf58, N4BP3, RUNX2, TEX14BP, L1CAM
